microRNA set: Prednisone
Species: Homo sapiens
Database: miEAA, SM2miR mature

microRNAs (3):
hsa-let-7a-5p, hsa-miR-146a-5p, hsa-miR-21-5p
